Organism: Rattus norvegicus
Source: Reactome, Enrichment Map gene sets
Note: members projected from human orthologs

Genes (6):
Cdk4, Ptk6, Cdkn1b, Cdk2, Ccnd1, Ccne1

Pathway: PTK6 Regulates Cell Cycle
Identifier: 10186713
